nuclear pore central transport channel
Macaca mulatta, Gene Ontology annotations

The central substructure of the nuclear pore complex (NPC), through which nucleocytoplasmic transport of RNAs, proteins and small molecules occurs. The central transport channel is filled with FG-nucleoporins, which form a selective barrier and provide a series of binding sites for transporter proteins. Characterized S. cerevisiae FG-nucleoporins include Nup159p, Nup145Np, Nup116p, Nup100p, Nsp1p, Nup57p, Nup49p, Nup42p, Nup53p, Nup59p/Asm4p, Nup60p and Nup1. Characterized vertebrate FG-nucleoporins include Nup214, Nup98, Nup62, Nup54, Nup58/45, NLP1, and Nup153.

Identifier: GO:0044613
Synonyms: nuclear pore central channel; nuclear pore central plug; nuclear pore transport channel
Parent terms: is a nuclear protein-containing complex; part of nuclear pore
Aspect: cellular component
Evidence codes: IBA biological aspect of ancestor

Genes annotated directly: part of, IBA (5):
NUP35 NUP62 NUTF2 NXT1 NXT2
